Organism: Mus musculus
Source: miEAA, GO Annotations indirect mature

microRNAs (20):
- mmu-miR-124-3p
- mmu-miR-129-5p
- mmu-miR-142a-3p
- mmu-miR-146a-3p
- mmu-miR-146a-5p
- mmu-miR-149-5p
- mmu-miR-150-5p
- mmu-miR-203-3p
- mmu-miR-24-3p
- mmu-miR-3097-3p
- mmu-miR-31-5p
- mmu-miR-3473d
- mmu-miR-450b-5p
- mmu-miR-466g
- mmu-miR-489-3p
- mmu-miR-509-5p
- mmu-miR-541-5p
- mmu-miR-544-5p
- mmu-miR-674-5p
- mmu-miR-717

microRNA set: response to peptidoglycan (GO:0032494)
